Organism: Homo sapiens
Source: Harmonizome dataset GO Biological Process Annotations 2023
Set type: biological process
Association: gene-biological process associations from curated gene annotations
Measurement: association by literature curation

Genes (33):
- ACVR1 (activin A receptor type 1)
- APC (APC regulator of Wnt signaling pathway)
- BRD7 (bromodomain containing 7)
- CCL2 (C-C motif chemokine ligand 2)
- CDC73 (cell division cycle 73)
- CDK2AP2 (cyclin dependent kinase 2 associated protein 2)
- CDKN1A (cyclin dependent kinase inhibitor 1A)
- CRLF3 (cytokine receptor like factor 3)
- DACT1 (dishevelled binding antagonist of beta catenin 1)
- DCUN1D3 (defective in cullin neddylation 1 domain containing 3)
- DLG1 (discs large MAGUK scaffold protein 1)
- E2F7 (E2F transcription factor 7)
- FAM107A (family with sequence similarity 107 member A)
- FHL1 (four and a half LIM domains 1)
- GFI1B (growth factor independent 1B transcriptional repressor)
- GPNMB (glycoprotein nmb)
- INHBA (inhibin subunit beta A)
- JADE1 (jade family PHD finger 1)
- KANK2 (KN motif and ankyrin repeat domains 2)
- KLF4 (KLF transcription factor 4)
- MYO16 (myosin XVI)
- NACC2 (NACC family member 2)
- PKD2 (polycystin 2, transient receptor potential cation channel)
- PLK3 (polo like kinase 3)
- PRMT2 (protein arginine methyltransferase 2)
- PTEN (phosphatase and tensin homolog)
- RB1 (RB transcriptional corepressor 1)
- RBL1 (RB transcriptional corepressor like 1)
- RBL2 (RB transcriptional corepressor like 2)
- SLFN11 (schlafen family member 11)
- TFDP3 (transcription factor Dp family member 3)
- WEE1 (WEE1 G2 checkpoint kinase)
- ZNF655 (zinc finger protein 655)

Gene list: negative regulation of G1/S transition of mitotic cell cycle
Any cell cycle regulatory process that prevents the commitment of a cell from G1 to S phase of the mitotic cell cycle. (Gene Ontology, GO_2000134)
Link: http://amigo.geneontology.org/amigo/term/GO_2000134
